# ML375

Organism: Homo sapiens
Source: Probes & Drugs

Targets (5):
- CHRM5 (cholinergic receptor muscarinic 5): allosteric modulator; biochemical pActivity 6.4; cellular pActivity 5.98
- CYP3A4 (cytochrome P450 family 3 subfamily A member 4): biochemical pActivity 4.8
- CYP2D6 (cytochrome P450 family 2 subfamily D member 6 (gene/pseudogene)): biochemical pActivity 4.58
- CYP1A2 (cytochrome P450 family 1 subfamily A member 2): biochemical pActivity 4.6
- CYP2C9 (cytochrome P450 family 2 subfamily C member 9): biochemical pActivity 5.13
